negative regulation of ferroptosis
Saccharomyces cerevisiae S288C, Gene Ontology annotations

Any process that stops, prevents, or reduces the frequency, rate or extent of ferroptosis.

Identifier: GO:0110076
Parent terms: is a negative regulation of programmed cell death; is a regulation of ferroptosis
Regulates: negatively regulates ferroptosis
Aspect: biological process
Evidence codes: IBA biological aspect of ancestor

Genes annotated directly (1):
- AIF1 (Aif1p): involved in, IBA
